# compound 30 [PMID: 22239545]

Organism: Homo sapiens
Source: Probes & Drugs

Targets (8):
- CYP1A2 (cytochrome P450 family 1 subfamily A member 2): biochemical pActivity 5.48
- CYP2B6 (cytochrome P450 family 2 subfamily B member 6): biochemical pActivity 4.3
- CYP2C19 (cytochrome P450 family 2 subfamily C member 19): inhibitor; biochemical pActivity 7.7
- CYP2C8 (cytochrome P450 family 2 subfamily C member 8): biochemical pActivity 4.3
- CYP2C9 (cytochrome P450 family 2 subfamily C member 9): biochemical pActivity 4.3
- CYP2D6 (cytochrome P450 family 2 subfamily D member 6 (gene/pseudogene)): biochemical pActivity 4.3
- CYP2E1 (cytochrome P450 family 2 subfamily E member 1): biochemical pActivity 4.3
- CYP3A4 (cytochrome P450 family 3 subfamily A member 4): biochemical pActivity 5.44
